microRNA set: ligand-gated channel activity (GO:0022834)
Species: Mus musculus
Database: miEAA, GO Annotations indirect mature

microRNAs (10):
mmu-miR-101c, mmu-miR-139-5p, mmu-miR-181b-5p, mmu-miR-425-5p, mmu-miR-466f-3p, mmu-miR-489-3p, mmu-miR-667-3p, mmu-miR-673-5p, mmu-miR-697, mmu-miR-878-3p
